Organism: Homo sapiens
Source: Rat Genome Database disease ontology annotations
Evidence codes: IAGP association of genotype and phenotype

Genes annotated directly (1):
- NDUFB11 (NADH:ubiquinone oxidoreductase subunit B11): IAGP from ClinVar; IAGP from OMIM; IAGP from ClinVar PMID:25741868; 1 more

Disease: linear skin defects with multiple congenital anomalies 3
A linear skin defects with multiple congenital anomalies characterized by linear skin defects, cardiomyopathy, and various other congenital anomalies that has material basis in heterozygous mutation in the NDUFB11 gene on chromosome Xp11.3.
Identifier: DOID:0111876
Synonyms: linear skin defects with cardiomyopathy and other congenital anomalies; LSDMCA3
Parent terms: is a cardiomyopathy; is a X-linked dominant disease; is a MLS syndrome
